Organism: Homo sapiens
Source: miEAA, MNDR precursor

microRNAs (481):
hsa-let-7a-1, hsa-let-7a-2, hsa-let-7a-3, hsa-let-7b, hsa-let-7c, hsa-let-7d, hsa-let-7e, hsa-let-7f-1, hsa-let-7f-2, hsa-let-7g, hsa-let-7i, hsa-mir-1-1, hsa-mir-1-2, hsa-mir-100, hsa-mir-101-1, hsa-mir-101-2, hsa-mir-103a-1, hsa-mir-103a-2, hsa-mir-103b-1, hsa-mir-103b-2, hsa-mir-105-1, hsa-mir-105-2, hsa-mir-106a, hsa-mir-106b, hsa-mir-107,
hsa-mir-10a, hsa-mir-1179, hsa-mir-1180, hsa-mir-1181, hsa-mir-1183, hsa-mir-1184-1, hsa-mir-1202, hsa-mir-1207, hsa-mir-122, hsa-mir-1224, hsa-mir-1225, hsa-mir-1227, hsa-mir-1228, hsa-mir-1229, hsa-mir-1233-1, hsa-mir-1233-2, hsa-mir-1234, hsa-mir-1236, hsa-mir-124-1, hsa-mir-124-2, hsa-mir-124-3, hsa-mir-1245b, hsa-mir-1246, hsa-mir-1247, hsa-mir-1249,
hsa-mir-1258, hsa-mir-125a, hsa-mir-125b-1, hsa-mir-125b-2, hsa-mir-126, hsa-mir-1260a, hsa-mir-1266, hsa-mir-127, hsa-mir-1271, hsa-mir-1273c, hsa-mir-1275, hsa-mir-128-1, hsa-mir-128-2, hsa-mir-1285-1, hsa-mir-1285-2, hsa-mir-1287, hsa-mir-129-1, hsa-mir-129-2, hsa-mir-1293, hsa-mir-1296, hsa-mir-1297, hsa-mir-1299, hsa-mir-1301, hsa-mir-1302-1, hsa-mir-1302-2,
hsa-mir-1302-3, hsa-mir-1302-4, hsa-mir-1302-5, hsa-mir-1302-6, hsa-mir-1302-7, hsa-mir-1302-8, hsa-mir-1303, hsa-mir-1305, hsa-mir-130a, hsa-mir-130b, hsa-mir-132, hsa-mir-1322, hsa-mir-1323, hsa-mir-133a-1, hsa-mir-133a-2, hsa-mir-134, hsa-mir-135a-1, hsa-mir-135a-2, hsa-mir-135b, hsa-mir-137, hsa-mir-138-1, hsa-mir-138-2, hsa-mir-139, hsa-mir-140, hsa-mir-141,
hsa-mir-142, hsa-mir-143, hsa-mir-144, hsa-mir-145, hsa-mir-1469, hsa-mir-146a, hsa-mir-146b, hsa-mir-1471, hsa-mir-148a, hsa-mir-148b, hsa-mir-149, hsa-mir-150, hsa-mir-151a, hsa-mir-151b, hsa-mir-152, hsa-mir-153-1, hsa-mir-153-2, hsa-mir-154, hsa-mir-155, hsa-mir-15a, hsa-mir-15b, hsa-mir-16-1, hsa-mir-16-2, hsa-mir-17, hsa-mir-181a-1,
hsa-mir-181a-2, hsa-mir-181b-1, hsa-mir-181b-2, hsa-mir-181c, hsa-mir-181d, hsa-mir-182, hsa-mir-183, hsa-mir-186, hsa-mir-187, hsa-mir-188, hsa-mir-18a, hsa-mir-18b, hsa-mir-1909, hsa-mir-190a, hsa-mir-191, hsa-mir-1915, hsa-mir-192, hsa-mir-193a, hsa-mir-193b, hsa-mir-194-1, hsa-mir-194-2, hsa-mir-195, hsa-mir-196a-1, hsa-mir-196b, hsa-mir-197,
hsa-mir-1972-1, hsa-mir-199a-1, hsa-mir-199a-2, hsa-mir-199b, hsa-mir-19a, hsa-mir-19b-1, hsa-mir-19b-2, hsa-mir-200a, hsa-mir-200b, hsa-mir-200c, hsa-mir-202, hsa-mir-203a, hsa-mir-204, hsa-mir-205, hsa-mir-206, hsa-mir-208a, hsa-mir-208b, hsa-mir-20a, hsa-mir-20b, hsa-mir-21, hsa-mir-210, hsa-mir-211, hsa-mir-2110, hsa-mir-212, hsa-mir-214,
hsa-mir-215, hsa-mir-216a, hsa-mir-217, hsa-mir-218-1, hsa-mir-218-2, hsa-mir-219a-1, hsa-mir-22, hsa-mir-221, hsa-mir-222, hsa-mir-223, hsa-mir-224, hsa-mir-2355, hsa-mir-23a, hsa-mir-23b, hsa-mir-24-1, hsa-mir-24-2, hsa-mir-25, hsa-mir-26a-1, hsa-mir-26a-2, hsa-mir-26b, hsa-mir-27a, hsa-mir-27b, hsa-mir-28, hsa-mir-2861, hsa-mir-296,
hsa-mir-297, hsa-mir-298, hsa-mir-299, hsa-mir-29a, hsa-mir-29b-1, hsa-mir-29b-2, hsa-mir-29c, hsa-mir-301a, hsa-mir-301b, hsa-mir-302a, hsa-mir-302b, hsa-mir-302c, hsa-mir-302d, hsa-mir-30a, hsa-mir-30b, hsa-mir-30c-1, hsa-mir-30c-2, hsa-mir-30d, hsa-mir-30e, hsa-mir-31, hsa-mir-3130-1, hsa-mir-3130-2, hsa-mir-3148, hsa-mir-3151, hsa-mir-3179-1,
hsa-mir-3179-2, hsa-mir-3179-3, hsa-mir-3186, hsa-mir-3196, hsa-mir-32, hsa-mir-320a, hsa-mir-320b-1, hsa-mir-320b-2, hsa-mir-320c-1, hsa-mir-320c-2, hsa-mir-320d-1, hsa-mir-320d-2, hsa-mir-320e, hsa-mir-323a, hsa-mir-323b, hsa-mir-324, hsa-mir-328, hsa-mir-329-1, hsa-mir-329-2, hsa-mir-330, hsa-mir-335, hsa-mir-337, hsa-mir-338, hsa-mir-339, hsa-mir-33a,
hsa-mir-340, hsa-mir-342, hsa-mir-345, hsa-mir-34a, hsa-mir-34b, hsa-mir-34c, hsa-mir-361, hsa-mir-362, hsa-mir-363, hsa-mir-365b, hsa-mir-3663, hsa-mir-367, hsa-mir-369, hsa-mir-371a, hsa-mir-372, hsa-mir-373, hsa-mir-374a, hsa-mir-374b, hsa-mir-375, hsa-mir-376a-1, hsa-mir-376a-2, hsa-mir-376b, hsa-mir-377, hsa-mir-378a, hsa-mir-378b,
hsa-mir-378c, hsa-mir-378d-1, hsa-mir-378d-2, hsa-mir-378e, hsa-mir-378f, hsa-mir-378g, hsa-mir-378h, hsa-mir-378i, hsa-mir-379, hsa-mir-381, hsa-mir-382, hsa-mir-383, hsa-mir-3940, hsa-mir-409, hsa-mir-410, hsa-mir-411, hsa-mir-422a, hsa-mir-423, hsa-mir-424, hsa-mir-4257, hsa-mir-4281, hsa-mir-4286, hsa-mir-429, hsa-mir-4291, hsa-mir-4306,
hsa-mir-431, hsa-mir-4317, hsa-mir-432, hsa-mir-4324, hsa-mir-433, hsa-mir-449b, hsa-mir-449c, hsa-mir-450a-1, hsa-mir-450a-2, hsa-mir-450b, hsa-mir-451a, hsa-mir-451b, hsa-mir-452, hsa-mir-454, hsa-mir-455, hsa-mir-483, hsa-mir-484, hsa-mir-485, hsa-mir-486-1, hsa-mir-487a, hsa-mir-487b, hsa-mir-488, hsa-mir-489, hsa-mir-490, hsa-mir-491,
hsa-mir-492, hsa-mir-494, hsa-mir-497, hsa-mir-498, hsa-mir-499a, hsa-mir-499b, hsa-mir-500a, hsa-mir-500b, hsa-mir-501, hsa-mir-502, hsa-mir-503, hsa-mir-504, hsa-mir-505, hsa-mir-506, hsa-mir-507, hsa-mir-508, hsa-mir-509-1, hsa-mir-509-2, hsa-mir-509-3, hsa-mir-510, hsa-mir-511, hsa-mir-512-1, hsa-mir-512-2, hsa-mir-513a-1, hsa-mir-513a-2,
hsa-mir-513b, hsa-mir-513c, hsa-mir-514a-1, hsa-mir-514a-2, hsa-mir-514a-3, hsa-mir-515-1, hsa-mir-515-2, hsa-mir-516a-1, hsa-mir-516a-2, hsa-mir-516b-1, hsa-mir-516b-2, hsa-mir-517a, hsa-mir-517c, hsa-mir-518a-1, hsa-mir-518a-2, hsa-mir-518b, hsa-mir-518c, hsa-mir-518e, hsa-mir-518f, hsa-mir-519a-1, hsa-mir-519a-2, hsa-mir-519b, hsa-mir-519c, hsa-mir-519e, hsa-mir-520a,
hsa-mir-520b, hsa-mir-520c, hsa-mir-520d, hsa-mir-520e, hsa-mir-520f, hsa-mir-520g, hsa-mir-521-1, hsa-mir-521-2, hsa-mir-522, hsa-mir-523, hsa-mir-524, hsa-mir-525, hsa-mir-526a-1, hsa-mir-526a-2, hsa-mir-526b, hsa-mir-527, hsa-mir-532, hsa-mir-539, hsa-mir-542, hsa-mir-544b, hsa-mir-545, hsa-mir-548a-1, hsa-mir-548a-2, hsa-mir-548a-3, hsa-mir-548b,
hsa-mir-548c, hsa-mir-548d-1, hsa-mir-548d-2, hsa-mir-550a-1, hsa-mir-550a-2, hsa-mir-550a-3, hsa-mir-550b-1, hsa-mir-550b-2, hsa-mir-552, hsa-mir-561, hsa-mir-570, hsa-mir-574, hsa-mir-582, hsa-mir-584, hsa-mir-589, hsa-mir-590, hsa-mir-593, hsa-mir-596, hsa-mir-598, hsa-mir-614, hsa-mir-615, hsa-mir-616, hsa-mir-619, hsa-mir-621, hsa-mir-624,
hsa-mir-625, hsa-mir-627, hsa-mir-628, hsa-mir-629, hsa-mir-630, hsa-mir-633, hsa-mir-634, hsa-mir-637, hsa-mir-642a, hsa-mir-642b, hsa-mir-646, hsa-mir-650, hsa-mir-652, hsa-mir-654, hsa-mir-655, hsa-mir-658, hsa-mir-659, hsa-mir-660, hsa-mir-663a, hsa-mir-664a, hsa-mir-668, hsa-mir-671, hsa-mir-675, hsa-mir-7-1, hsa-mir-7-2,
hsa-mir-7-3, hsa-mir-708, hsa-mir-711, hsa-mir-718, hsa-mir-744, hsa-mir-758, hsa-mir-766, hsa-mir-767, hsa-mir-769, hsa-mir-873, hsa-mir-874, hsa-mir-885, hsa-mir-9-1, hsa-mir-9-2, hsa-mir-9-3, hsa-mir-922, hsa-mir-92a-1, hsa-mir-92a-2, hsa-mir-92b, hsa-mir-93, hsa-mir-935, hsa-mir-938, hsa-mir-941-1, hsa-mir-941-3, hsa-mir-941-4,
hsa-mir-942, hsa-mir-944, hsa-mir-95, hsa-mir-96, hsa-mir-99a, hsa-mir-99b

microRNA set: Melanoma
